Organism: Homo sapiens
Source: miEAA, KEGG mature

microRNAs (363):
hsa-let-7a-5p, hsa-let-7b-5p, hsa-let-7c-5p, hsa-let-7d-5p, hsa-let-7e-5p, hsa-let-7f-5p, hsa-let-7g-5p, hsa-let-7i-5p, hsa-miR-1-3p, hsa-miR-100-3p, hsa-miR-106a-3p, hsa-miR-106b-5p, hsa-miR-10a-5p, hsa-miR-10b-5p, hsa-miR-1180-3p, hsa-miR-1203, hsa-miR-122-5p, hsa-miR-1226-5p, hsa-miR-1229-3p, hsa-miR-1233-5p, hsa-miR-1237-5p, hsa-miR-124-3p, hsa-miR-1253, hsa-miR-125a-5p, hsa-miR-125b-5p,
hsa-miR-1273h-5p, hsa-miR-1277-5p, hsa-miR-128-3p, hsa-miR-1295b-3p, hsa-miR-1296-5p, hsa-miR-1298-3p, hsa-miR-1304-3p, hsa-miR-1307-3p, hsa-miR-130a-3p, hsa-miR-130b-3p, hsa-miR-130b-5p, hsa-miR-133a-5p, hsa-miR-136-3p, hsa-miR-136-5p, hsa-miR-143-3p, hsa-miR-149-3p, hsa-miR-149-5p, hsa-miR-150-5p, hsa-miR-152-5p, hsa-miR-155-5p, hsa-miR-15a-5p, hsa-miR-16-5p, hsa-miR-17-5p, hsa-miR-181b-5p, hsa-miR-182-3p,
hsa-miR-183-5p, hsa-miR-186-3p, hsa-miR-190a-3p, hsa-miR-191-5p, hsa-miR-192-5p, hsa-miR-193b-3p, hsa-miR-1976, hsa-miR-199a-5p, hsa-miR-19a-3p, hsa-miR-19b-3p, hsa-miR-202-5p, hsa-miR-203a-3p, hsa-miR-20a-3p, hsa-miR-20a-5p, hsa-miR-20b-3p, hsa-miR-20b-5p, hsa-miR-2114-3p, hsa-miR-2114-5p, hsa-miR-215-5p, hsa-miR-216a-3p, hsa-miR-218-5p, hsa-miR-221-5p, hsa-miR-223-5p, hsa-miR-2276-5p, hsa-miR-2355-5p,
hsa-miR-23a-3p, hsa-miR-23b-3p, hsa-miR-24-3p, hsa-miR-26b-5p, hsa-miR-27a-3p, hsa-miR-27b-3p, hsa-miR-2861, hsa-miR-296-3p, hsa-miR-29b-1-5p, hsa-miR-301a-3p, hsa-miR-301b-3p, hsa-miR-3064-3p, hsa-miR-30a-5p, hsa-miR-30b-3p, hsa-miR-31-5p, hsa-miR-3120-5p, hsa-miR-3126-5p, hsa-miR-3135a, hsa-miR-3156-5p, hsa-miR-3157-5p, hsa-miR-3163, hsa-miR-3176, hsa-miR-3183, hsa-miR-3189-5p, hsa-miR-3191-3p,
hsa-miR-3191-5p, hsa-miR-3198, hsa-miR-32-5p, hsa-miR-3202, hsa-miR-323a-3p, hsa-miR-324-5p, hsa-miR-326, hsa-miR-329-3p, hsa-miR-330-5p, hsa-miR-331-3p, hsa-miR-335-5p, hsa-miR-33b-5p, hsa-miR-346, hsa-miR-34a-5p, hsa-miR-3613-3p, hsa-miR-362-3p, hsa-miR-3650, hsa-miR-365a-3p, hsa-miR-365b-3p, hsa-miR-3662, hsa-miR-3664-5p, hsa-miR-3666, hsa-miR-3675-5p, hsa-miR-3679-3p, hsa-miR-3681-3p,
hsa-miR-3689a-3p, hsa-miR-3689b-3p, hsa-miR-3689c, hsa-miR-374a-5p, hsa-miR-375-3p, hsa-miR-377-5p, hsa-miR-378a-5p, hsa-miR-3909, hsa-miR-3910, hsa-miR-3922-3p, hsa-miR-3922-5p, hsa-miR-3924, hsa-miR-3927-3p, hsa-miR-3929, hsa-miR-3938, hsa-miR-3941, hsa-miR-3974, hsa-miR-409-3p, hsa-miR-412-3p, hsa-miR-4252, hsa-miR-4263, hsa-miR-4267, hsa-miR-4284, hsa-miR-4295, hsa-miR-4302,
hsa-miR-4309, hsa-miR-4310, hsa-miR-4311, hsa-miR-433-5p, hsa-miR-4423-3p, hsa-miR-4433a-3p, hsa-miR-4434, hsa-miR-4436b-5p, hsa-miR-4451, hsa-miR-4458, hsa-miR-4468, hsa-miR-4478, hsa-miR-4488, hsa-miR-4496, hsa-miR-4500, hsa-miR-4509, hsa-miR-4510, hsa-miR-4516, hsa-miR-4524a-3p, hsa-miR-4524b-3p, hsa-miR-4531, hsa-miR-4533, hsa-miR-4534, hsa-miR-4536-5p, hsa-miR-454-3p,
hsa-miR-455-3p, hsa-miR-4638-5p, hsa-miR-4659a-3p, hsa-miR-4659b-3p, hsa-miR-4668-5p, hsa-miR-4683, hsa-miR-4691-3p, hsa-miR-4697-5p, hsa-miR-4715-3p, hsa-miR-4722-3p, hsa-miR-4723-3p, hsa-miR-4726-3p, hsa-miR-4728-5p, hsa-miR-4738-3p, hsa-miR-4743-3p, hsa-miR-4744, hsa-miR-4750-5p, hsa-miR-4753-3p, hsa-miR-4757-5p, hsa-miR-4758-3p, hsa-miR-4762-5p, hsa-miR-4768-3p, hsa-miR-4768-5p, hsa-miR-4772-3p, hsa-miR-4774-5p,
hsa-miR-4786-5p, hsa-miR-4789-3p, hsa-miR-4789-5p, hsa-miR-4793-3p, hsa-miR-4793-5p, hsa-miR-4794, hsa-miR-4796-3p, hsa-miR-4799-5p, hsa-miR-484, hsa-miR-485-3p, hsa-miR-485-5p, hsa-miR-496, hsa-miR-5000-5p, hsa-miR-5001-3p, hsa-miR-5011-5p, hsa-miR-504-3p, hsa-miR-508-5p, hsa-miR-513c-5p, hsa-miR-514b-5p, hsa-miR-516b-5p, hsa-miR-518a-3p, hsa-miR-518b, hsa-miR-518c-3p, hsa-miR-518c-5p, hsa-miR-518d-3p,
hsa-miR-518e-3p, hsa-miR-518f-3p, hsa-miR-5193, hsa-miR-5196-3p, hsa-miR-519d-3p, hsa-miR-539-3p, hsa-miR-548ae-3p, hsa-miR-548ah-3p, hsa-miR-548aj-3p, hsa-miR-548am-3p, hsa-miR-548an, hsa-miR-548aq-3p, hsa-miR-548az-5p, hsa-miR-548j-3p, hsa-miR-548t-5p, hsa-miR-548x-3p, hsa-miR-5580-3p, hsa-miR-5582-3p, hsa-miR-5588-3p, hsa-miR-568, hsa-miR-5681b, hsa-miR-5690, hsa-miR-5692a, hsa-miR-5699-5p, hsa-miR-5703,
hsa-miR-574-5p, hsa-miR-576-5p, hsa-miR-577, hsa-miR-593-3p, hsa-miR-597-3p, hsa-miR-603, hsa-miR-606, hsa-miR-6072, hsa-miR-6074, hsa-miR-6079, hsa-miR-6081, hsa-miR-6124, hsa-miR-6127, hsa-miR-6129, hsa-miR-6130, hsa-miR-6133, hsa-miR-615-3p, hsa-miR-6165, hsa-miR-627-3p, hsa-miR-642a-5p, hsa-miR-6499-5p, hsa-miR-6502-3p, hsa-miR-6504-3p, hsa-miR-6509-3p, hsa-miR-6512-3p,
hsa-miR-652-3p, hsa-miR-660-3p, hsa-miR-664a-3p, hsa-miR-664a-5p, hsa-miR-665, hsa-miR-671-5p, hsa-miR-6716-3p, hsa-miR-6720-3p, hsa-miR-6720-5p, hsa-miR-6727-3p, hsa-miR-6728-3p, hsa-miR-6733-3p, hsa-miR-6734-5p, hsa-miR-6740-3p, hsa-miR-6741-3p, hsa-miR-6744-3p, hsa-miR-6747-3p, hsa-miR-6754-3p, hsa-miR-6758-3p, hsa-miR-6758-5p, hsa-miR-6760-3p, hsa-miR-6764-3p, hsa-miR-6769b-3p, hsa-miR-6778-3p, hsa-miR-6778-5p,
hsa-miR-6779-5p, hsa-miR-6780a-5p, hsa-miR-6785-5p, hsa-miR-6791-3p, hsa-miR-6794-3p, hsa-miR-6795-5p, hsa-miR-6799-5p, hsa-miR-6807-5p, hsa-miR-6809-3p, hsa-miR-6817-3p, hsa-miR-6818-3p, hsa-miR-6821-5p, hsa-miR-6824-3p, hsa-miR-6829-3p, hsa-miR-6831-3p, hsa-miR-6831-5p, hsa-miR-6832-5p, hsa-miR-6833-3p, hsa-miR-6834-5p, hsa-miR-6836-3p, hsa-miR-6837-3p, hsa-miR-6840-5p, hsa-miR-6846-5p, hsa-miR-6848-5p, hsa-miR-6849-3p,
hsa-miR-6852-3p, hsa-miR-6856-5p, hsa-miR-6867-5p, hsa-miR-6873-3p, hsa-miR-6875-3p, hsa-miR-6875-5p, hsa-miR-6878-3p, hsa-miR-6883-5p, hsa-miR-6884-5p, hsa-miR-6887-5p, hsa-miR-6888-3p, hsa-miR-6888-5p, hsa-miR-6890-3p, hsa-miR-6890-5p, hsa-miR-6891-3p, hsa-miR-6892-3p, hsa-miR-6895-3p, hsa-miR-7106-5p, hsa-miR-7110-3p, hsa-miR-7111-3p, hsa-miR-7157-5p, hsa-miR-7161-3p, hsa-miR-744-5p, hsa-miR-760, hsa-miR-766-3p,
hsa-miR-7703, hsa-miR-7977, hsa-miR-8073, hsa-miR-8080, hsa-miR-8082, hsa-miR-8485, hsa-miR-9-3p, hsa-miR-92a-3p, hsa-miR-92b-3p, hsa-miR-92b-5p, hsa-miR-93-5p, hsa-miR-98-5p, hsa-miR-99b-5p

microRNA set: Starch and sucrose metabolism
